# gonadal dysgenesis

Organism: Homo sapiens
Source: Rat Genome Database disease ontology annotations
Evidence codes: EXP inferred from experiment; IAGP association of genotype and phenotype; ISO sequence orthology

A disorder of sexual development that is characterized by a progressive loss of germ cells on the developing gonads of an embryo.

Genes annotated directly (13):
- AR (androgen receptor): IAGP from ClinVar PMID:25741868
- CYP11A1 (cytochrome P450 family 11 subfamily A member 1): IAGP from ClinVar
- DMRT2 (doublesex and mab-3 related transcription factor 2): IAGP from ClinVar PMID:25741868
- FMR1 (fragile X messenger ribonucleoprotein 1): EXP from CTD PMID:22043169
- FSHR (follicle stimulating hormone receptor): IAGP from ClinVar PMID:10022448
- MAP3K1 (mitogen-activated protein kinase kinase kinase 1): IAGP from ClinVar PMID:25741868
- MT-TE (mitochondrially encoded tRNA glutamic acid): IAGP from ClinVar PMID:17266923
- NR5A1 (nuclear receptor subfamily 5 group A member 1): IAGP from ClinVar PMID:25741868 | treatment, ISO PMID:16467257
- OTX2 (orthodenticle homeobox 2): IAGP from ClinVar PMID:22715480
- PTEN (phosphatase and tensin homolog): IAGP from ClinVar PMID:25741868
- SOS1 (SOS Ras/Rac guanine nucleotide exchange factor 1): IAGP from ClinVar PMID:25741868
- SOX9 (SRY-box transcription factor 9): IAGP from ClinVar PMID:25741868
- TSPYL1 (TSPY like 1): IAGP PMID:15273283

Shown not to apply (1):
- CBX2 (chromobox 2)

Further genes annotated to more specific terms (54):
- FANCL (FA complementation group L)
- DHX37 (DEAH-box helicase 37)
- ESR2 (estrogen receptor 2)
- CLPP (caseinolytic mitochondrial matrix peptidase proteolytic subunit)
- BMP15 (bone morphogenetic protein 15)
- IGFBP3 (insulin like growth factor binding protein 3)
- DAP3 (death associated protein 3)
- WNT4 (Wnt family member 4)
- HSD17B4 (hydroxysteroid 17-beta dehydrogenase 4)
- SCN2A (sodium voltage-gated channel alpha subunit 2)
- SOHLH1 (spermatogenesis and oogenesis specific basic helix-loop-helix 1)
- LMNA (lamin A/C)
- PPP2R3C (protein phosphatase 2 regulatory subunit B''gamma)
- SPIDR (scaffold protein involved in DNA repair)
- MRPS22 (mitochondrial ribosomal protein S22)
- NUP107 (nucleoporin 107)
- DHH (desert hedgehog signaling molecule)
- SRY (sex determining region Y)
- GPN2 (GPN-loop GTPase 2)
- TWNK (twinkle mtDNA helicase)
- ZSWIM7 (zinc finger SWIM-type containing 7)
- SOD2 (superoxide dismutase 2)
- AKR1C2 (aldo-keto reductase family 1 member C2)
- CBX2 (chromobox 2)
- ERAL1 (Era like 12S mitochondrial rRNA chaperone 1)
- BNC1 (basonuclin zinc finger protein 1)
- IGF1 (insulin like growth factor 1)
- FBN1 (fibrillin 1)
- NOS2 (nitric oxide synthase 2)
- PTCH1 (patched 1)
- MCM9 (minichromosome maintenance 9 homologous recombination repair factor)
- NRXN1 (neurexin 1)
- HARS2 (histidyl-tRNA synthetase 2, mitochondrial)
- MRPL49 (mitochondrial ribosomal protein L49)
- ZFPM2-AS1 (ZFPM2 antisense RNA 1)
- GATA4 (GATA binding protein 4)
- SLC35A2 (solute carrier family 35 member A2)
- NR0B1 (nuclear receptor subfamily 0 group B member 1)
- RSPO1 (R-spondin 1)
- GH1 (growth hormone 1)
- WT1 (WT1 transcription factor)
- ZFPM2 (zinc finger protein, FOG family member 2)
- VDR (vitamin D receptor)
- CHD7 (chromodomain helicase DNA binding protein 7)
- CYP19A1 (cytochrome P450 family 19 subfamily A member 1)
- STAT1 (signal transducer and activator of transcription 1)
- CAT (catalase)
- NR2F2 (nuclear receptor subfamily 2 group F member 2)
- LARS2 (leucyl-tRNA synthetase 2, mitochondrial)
- PSMC3IP (PSMC3 interacting protein)
- HROB (homologous recombination factor with OB-fold)
- DMRT1 (doublesex and mab-3 related transcription factor 1)
- AKR1C4 (aldo-keto reductase family 1 member C4)
- SOD1 (superoxide dismutase 1)

Identifier: DOID:14447
Synonyms: gonadal agenesis; gonadal dysgenesis syndrome
Parent terms: is a disorder of sexual development; is a hypogonadism
Child terms with annotated genes: Perrault syndrome (11); dilated cardiomyopathy-hypergonadotropic hypogonadism syndrome (1); 46,XX sex reversal (6); 46,XY complete gonadal dysgenesis (22); mixed gonadal dysgenesis (1); 46 XX gonadal dysgenesis (23); Turner syndrome (9); Sexual Infantilism (1)
